Organism: Rattus norvegicus
Source: Rat Genome Database disease ontology annotations
Further genes annotated only to more specific terms: 1709
Evidence codes: EXP inferred from experiment; IDA direct assay; IEP expression pattern; IMP mutant phenotype; ISO sequence orthology; ISS sequence or structural similarity

Genes annotated directly (81):
- Abcc4 (ATP binding cassette subfamily C member 4): ISO from CTD PMID:29382564
- Aff4 (ALF transcription elongation factor 4): ISO from CTD PMID:25730767
- Agt (angiotensinogen): ISO from CTD PMID:22982863
- Apbb2 (amyloid beta precursor protein binding family B member 2): severity, ISO PMID:23384821
- Apoc3 (apolipoprotein C3): ISO PMID:19424489
- Apoe (apolipoprotein E): ISO from CTD PMID:18239197
- App (amyloid beta precursor protein): ISO from CTD PMID:17406652; ISO PMID:17536186; ISO PMID:19101630
- Bche (butyrylcholinesterase): ISO from CTD PMID:12003252
- Bdnf (brain-derived neurotrophic factor): ISO PMID:23517654 | treatment, IEP PMID:22948091
- Capn2 (calpain 2): ISO from CTD PMID:31672664
- Cartpt (CART prepropeptide): IEP PMID:30825582
- Cdk5r1 (cyclin-dependent kinase 5 regulatory subunit 1): ISO from CTD PMID:17581637
- Chrna7 (cholinergic receptor nicotinic alpha 7 subunit): ameliorates, IDA PMID:19158670
- Cnr1 (cannabinoid receptor 1): ISO from CTD PMID:29294249
- Comt (catechol-O-methyltransferase): ISO from CTD PMID:17123785; ISS from MouseDO | severity, ISO PMID:16542182 | susceptibility, ISO PMID:31301644
- Crh (corticotropin releasing hormone): ISO from CTD PMID:16039799
- Csf3 (colony stimulating factor 3): treatment, ISO PMID:20410588
- Cyp2d4 (cytochrome P450, family 2, subfamily d, polypeptide 4): EXP from CTD PMID:20727252
- Dbn1 (drebrin 1): IEP PMID:21440628; ISO PMID:16783169
- Dmd (dystrophin): severity, ISO PMID:24265581
- Drd2 (dopamine receptor D2): ISO from CTD PMID:19910723
- Drd3 (dopamine receptor D3): ISO from CTD PMID:15619116
- Eif2s1 (eukaryotic translation initiation factor 2 subunit alpha): ISO from CTD PMID:17406652
- Ephb2 (Eph receptor B2): ISO PMID:23314923
- Epo (erythropoietin): ISO from CTD PMID:20833152
- Fgf14 (fibroblast growth factor 14): ISO from CTD PMID:26089778
- Fgf2 (fibroblast growth factor 2): ISO PMID:17955369
- Fmr1 (fragile X messenger ribonucleoprotein 1): ISO from CTD PMID:22043169
- Fosb (FosB proto-oncogene, AP-1 transcription factor subunit): ISO from CTD PMID:24067299
- Gdi1 (GDP dissociation inhibitor 1): ISO PMID:18829665
- Gria1 (glutamate ionotropic receptor AMPA type subunit 1): treatment, ISO PMID:23949198
- Grin1 (glutamate ionotropic receptor NMDA type subunit 1): IEP PMID:26656067
- Grin2a (glutamate ionotropic receptor NMDA type subunit 2A): IEP PMID:26656067
- Grin2b (glutamate ionotropic receptor NMDA type subunit 2B): IEP PMID:26656067
- Gsk3b (glycogen synthase kinase 3 beta): ISO from CTD PMID:24634145
- Hdac2 (histone deacetylase 2): ISO PMID:22388814
- Htr2a (5-hydroxytryptamine receptor 2A): ISO from CTD PMID:29294249
- Htr7 (5-hydroxytryptamine receptor 7): IMP PMID:21558435
- Igf2 (insulin-like growth factor 2): ISO from CTD PMID:21270887
- Il4 (interleukin 4): treatment, IEP PMID:24713401
- Ins2 (insulin 2): ISO from CTD PMID:21911655
- Irak1 (interleukin-1 receptor-associated kinase 1): treatment, IEP PMID:22277195
- Lamb2 (laminin subunit beta 2): ISO from CTD PMID:30226399
- Lamp2 (lysosome associated membrane protein 2): IMP PMID:29720683
- Lamp2<em1>: IMP PMID:29720683
- Lepr (leptin receptor): ISO from CTD PMID:35192202
- Maoa (monoamine oxidase A): ISO from CTD PMID:24402517
- Map3k5 (mitogen-activated protein kinase kinase kinase 5): ISO PMID:24371084
- Mapk14 (mitogen activated protein kinase 14): ISO PMID:24371084
- Mapt (microtubule-associated protein tau): IDA PMID:24335173; IDA PMID:24978200; IDA PMID:24993525; 3 more | treatment, IDA PMID:24484683
- Meg3 (maternally expressed 3): ISO from CTD PMID:35164634
- Met (MET proto-oncogene, receptor tyrosine kinase): ISO from CTD PMID:20080979
- Mmp3 (matrix metallopeptidase 3): IEP PMID:22363061
- Mmp9 (matrix metallopeptidase 9): IEP PMID:22363061
- Mt1a (metallothionein 1a): ISO from CTD PMID:18226494
- Mt2 (metallothionein 2): ISO from CTD PMID:18226494
- Nkain2 (sodium/potassium transporting ATPase interacting 2): sexual dimorphism, ISO PMID:34099189
- Nr0b2 (nuclear receptor subfamily 0, group B, member 2): ISO from CTD PMID:29382564
- Nr3c1 (nuclear receptor subfamily 3, group C, member 1): IEP PMID:22971526
- Ntrk2 (neurotrophic receptor tyrosine kinase 2): treatment, IMP PMID:22948091
- Oip5-as1 (OIP5 antisense RNA 1): ISO from CTD PMID:36000339
- Otc (ornithine transcarbamylase): ISO from CTD PMID:8778603
- Oxtr (oxytocin receptor): ISO from CTD PMID:20347913
- Phlda1 (pleckstrin homology-like domain, family A, member 1): ISO from CTD PMID:36155068
- Pink1 (PTEN induced kinase 1): ISO from CTD PMID:36804394
- Pparg (peroxisome proliferator-activated receptor gamma): susceptibility, ISO PMID:18639367
- Prkn (parkin RBR E3 ubiquitin protein ligase): treatment, ISO PMID:28532818
- Psen1 (presenilin 1): ISO from CTD PMID:26945731
- Ptgs2 (prostaglandin-endoperoxide synthase 2): ISO from CTD PMID:12410334
- Setd7 (SET domain containing 7, histone lysine methyltransferase): ISO from CTD PMID:35187972
- Slc10a2 (solute carrier family 10 member 2): ISO from CTD PMID:29382564
- Slc1a1 (solute carrier family 1 member 1): ISO from CTD PMID:22575539
- Slc4a10 (solute carrier family 4 member 10): ISO from CTD PMID:18413482
- Slc51a (solute carrier family 51 member A): ISO from CTD PMID:29382564
- Slc51b (SLC51 subunit beta): ISO from CTD PMID:29382564
- Slc6a4 (solute carrier family 6 member 4): ISO from CTD PMID:23209555
- Smad4 (SMAD family member 4): ISO from CTD PMID:22158539
- Tsc1 (TSC complex subunit 1): ISO from CTD PMID:18067135
- Vip (vasoactive intestinal peptide): ISO from CTD PMID:8208360
- Wdr48 (WD repeat domain 48): ISO from CTD PMID:36047109
- Zic2 (Zic family zinc finger 2): ISO PMID:22355535

Disease: cognitive disorder
A disease of mental health that affects cognitive functions including memory processing, perception and problem solving.
Identifier: DOID:1561
Synonyms: Clerambault syndrome; cognition disorder; Cognition Disorders; cognitive disease; Delirium, Dementia, Amnestic, Cognitive Disorders; Kandinsky Syndrome
Parent terms: is a disease of mental health
Child terms with annotated genes: X-linked female-restricted neurodegenerative disorder with Parkinsonism and cognitive impairment (1); Huntington's disease-like 2 (1); hereditary spastic paraplegia 75 (1); amnestic disorder (27); Huntington's disease (146); dementia (660); alexia (1); anxiety disorder (488); psychotic disorder (501); mood disorder (556); subacute delirium (33); LANGUAGE DELAY AND ATTENTION DEFICIT-HYPERACTIVITY DISORDER/COGNITIVE IMPAIRMENT WITH OR WITHOUT CARDIAC ARRHYTHMIA (1); Consciousness Disorders (85); Cognitive Dysfunction (498); Auditory Perceptual Disorders (2); CHOPS Syndrome (1); Cognitive Impairment with or Without Cerebellar Ataxia (1)
